# ZNF496 human tf ARCHS4 coexpression

Organism: Homo sapiens
Source: Enrichr library ARCHS4 TFs Coexp
Set type: genes whose expression correlates most with the named gene across public RNA-seq samples
Resource: http://amp.pharm.mssm.edu/archs4

Genes (299):
SRRM2, XPO1, WDR35, PRRC2A, POU5F1, GCN1, PKD1P1, IMPA2, AHCY, MYO19, RCOR2, SETD5, ANKS6, WDR25, CYP51A1P3, ANAPC1, CACHD1, INCENP, PDCD11, EPHX3, KIF26A, SRCAP, PFAS, CCDC71, HCFC1,
KDM2B, ZNF468, LMNB2, CCAR2, UBXN7, XYLT2, RPL23AP52, HCG22, EIF3C, YEATS2, KDM3B, BCL9, PODXL, MTOR, UBR5, TEAD2, RCOR1, DNMBP, GTF3C1, URB1, IGF2BP1, SREBF2, KMT2D, PRMT1, PAICS,
UBR4, SOX6, STRN4, PHC1P1, PHC1, MCM4, ZNF609, HNRNPL, NSD2, CLMN, PABPC4, AC016894.1, WDR6, DROSHA, VARS1, WASH5P, CBS, CHML, GTPBP1, TBC1D16, AC093838.4, FRMD4A, RP11-484D2.3, LDB1, BDNF,
PKD1P6, DAZAP1, SYNGAP1, LMNB1, BAG6, HUWE1, WNK2, ZIC5, SETD1A, LDAF1, HIC2, SEPHS1, PTOV1, KHSRP, CDK16, ARID1A, ENOSF1, ABL1, GALNT17, LIG1, ILF3, EIF3B, HMGA1, RP11-235E17.5, TRIM28,
ZC3H7B, SCAP, RASGRF2, RBAK, PRRC2B, ZSCAN9, AIRIM, PBX2, ZFHX2, AC000041.10, SEMA4C, POM121C, TONSL, HNRNPA1, KIF18B, PLCXD1, CYTH2, CTD-2583A14.11, DNMT3B, PACS2, SMARCD1, ZMYM3, CSNK1E, CPSF1, SLC25A29,
PTPN13, CARM1, FUS, TBCD, RP11-1212A22.1, CXXC1, U2AF2, SF3B3, SSBP3, EEF2, PIGS, SMPD4, PABPN1, SYMPK, KDELR1, CLK2, LIN28A, TCOF1, CDCA5, ZSCAN10, TGIF1, VANGL2, FBXL19, PTPRS, ZBTB12,
NT5DC2, MSI2, SOX1, POLR1A, RP11-958N24.1, CHD4, CHAF1A, SLC7A3, ZNF532, NACC1, UBE2H, GTF2H4, CECR2, DBN1, KDM1A, CIZ1, N4BP3, HDGF, DDB1, VGLL4, AEN, ADAMTS7, KPNB1, FSCN1, SOX3,
IGF2BP3, CBX2, ACTBP7, RBM45, FZD7, IPO5, SCRIB, ACIN1, YLPM1, FAM90A12, LZTS2, SMO, NUP188, LL0XNC01-116E7.5, DPAGT1, CTCFL, LLGL1, ARID3B, GS1-124K5.10, PRB2, MTA1, PLCG1, TCF7L1, SNRPA, WDR90,
NUP153, ZER1, DDX11, PTBP1, PRKDC, IQGAP3, RPSA, NCOR2, RP11-350G24.2, SMARCA4, POLD1, TUBB, POLE, KHDRBS1, BORCS8, VRTN, AGO2, EEF1G, FHIP2B, SSRP1, XPO5, STX8P1, IGF2BP2, PHGDH, TCF3,
TRIM71, PRR12, LRRK1, HERC2, ENTREP3, POLR3D, CABIN1, SPINDOC, MYH10, SFPQ, FOXK2, RCC2, LRRN1, TNRC18, INTS1, LRRFIP1P1, SUGP2, CDH24, HMGA2, EHMT2, NXN, NONO, ZMYND8, PACC1, FAM168B,
CLDN6, RFWD3, TAF2, ATXN2L, OBSL1, DOT1L, PELP1, SMARCC1, ANO8, EPN2, PLXNA1, NLN, EP400, BAZ2A, AP000580.1, SNRNP200, TRRAP, UBFD1, SND1, NSD1, JARID2, SMG1, KIFC1, FGFR1, TRAF7,
FBN3, LRRC75B, HMGN1P15, HELZ, LRPPRC, GIGYF1, CBX5, TENT5B, ZNF629, CAD, ERCC2, RECQL4, GATAD2A, HIPK1, BCR, RBAK-RBAKDN, ZKSCAN1, NIPSNAP1, LARP1, BBS7, SMG5, SALL2, MED12, EPHB4
